Relations of Homo sapiens ARHGEF10L in MSigDB transcription factor motif sets, through Pathway Commons

ARHGEF10L has its expression controlled by ALX1; GATA1; GATA6; LHX3; LMO2; NHLH1; PRRX2; TFDP1; TRAF4; VSX1.